Organism: Homo sapiens
Source: Harmonizome dataset GeneRIF Biological Term Annotations
Set type: biological term
Association: gene-biological term associations from literature-supported statements describing functions of genes
Measurement: association by literature curation

Genes (14):
- ANXA5 (annexin A5)
- APCS (amyloid P component, serum)
- CRYAA (crystallin alpha A)
- CRYAB (crystallin alpha B)
- CRYGD (crystallin gamma D)
- CRYGS (crystallin gamma S)
- CYP4F22 (cytochrome P450 family 4 subfamily F member 22)
- CYP4V2 (cytochrome P450 family 4 subfamily V member 2)
- EDN1 (endothelin 1)
- GBP5 (guanylate binding protein 5)
- GRK6 (G protein-coupled receptor kinase 6)
- NLRP3 (NLR family pyrin domain containing 3)
- PRDX2 (peroxiredoxin 2)
- UBIAD1 (UbiA prenyltransferase domain containing 1)

Gene list: crystalline
